Organism: Mus musculus
Source: Mouse Genome Informatics, Mammalian Phenotype annotations of single-gene genotypes
Further genes annotated only to more specific terms: 566

Genes whose perturbation gives this phenotype (1):
- Apoc2 (apolipoprotein C2): Apoc2<em1Arem>/Apoc2<em1Arem> PMID:26574515; Apoc2<em2Arem>/Apoc2<em2Arem> PMID:26574515

Phenotype: abnormal lipoprotein level
any anomaly in the concentrations of any complex or compound containing both lipid and protein, are important components of biological membranes and myelin, and participate in lipid transport
Identifier: MP:0010329
Parent terms: is a abnormal homeostasis
Child terms with annotated genes: abnormal circulating lipoprotein level (567)
